galacturonan metabolic process
Arabidopsis thaliana, Gene Ontology annotations

The chemical reactions and pathways involving galacturonan, a pectin polymer containing a backbone of alpha-(1->4)-linked D-galacturonic acid residues.

Identifier: GO:0010393
Synonyms: galacturonan metabolism
Parent terms: is a polysaccharide metabolic process
Child terms with annotated genes: rhamnogalacturonan II biosynthetic process (6); homogalacturonan metabolic process (5); rhamnogalacturonan I metabolic process (6); xylogalacturonan metabolic process (1)
Aspect: biological process
Evidence codes: IMP mutant phenotype

Genes annotated directly (2):
- LUG (transcriptional corepressor LEUNIG): involved in, IMP PMID:21402796
- LUH (LEUNIG-like protein): involved in, IMP PMID:21402796

Further genes annotated to more specific terms (18):
- AT1G28240 (strawberry notch protein (DUF616))
- AT5G15740 (O-fucosyltransferase family protein)
- AtkdsA1 (Aldolase-type TIM barrel family protein)
- ATKDSA2 (Aldolase superfamily protein)
- CGR3 (uncharacterized protein)
- EPC1 (Nucleotide-diphospho-sugar transferases superfamily protein)
- GAUT1 (galacturonosyltransferase 1)
- GAUT11 (galacturonosyltransferase 11)
- GAUT2 (galacturonosyltransferase-like protein)
- IRX14 (Nucleotide-diphospho-sugar transferases superfamily protein)
- IRX3 (Cellulose synthase family protein)
- MGP4 (Nucleotide-diphospho-sugar transferase family protein)
- QUA1 (Nucleotide-diphospho-sugar transferases superfamily protein)
- RGXT1 (rhamnogalacturonan xylosyltransferase 1)
- RGXT2 (rhamnogalacturonan xylosyltransferase 2)
- RGXT3 (RhamnoGalacturonan specific Xylosyltransferase 1)
- TSD2 (S-adenosyl-L-methionine-dependent methyltransferases superfamily protein)
- XGD1 (xylogalacturonan deficient 1)
